GOBP_MIDGUT_DEVELOPMENT
Homo sapiens, MSigDB 2026.2.Hs, GO biological process

midgut development

Exact source: GO:0007494

Members (9):
FOXL1, SMO, HMGCS2, CPS1, ASS1, OTC, ALDH1A2, FOXF1, RET
